Organism: Homo sapiens
Source: Harmonizome dataset PFOCR Pathway Figure Associations 2024
Set type: pathway
Association: protein-pathway associations extracted from figures in published literature
Measurement: association by literature curation

Genes (9):
- CDC42 (cell division cycle 42)
- EPHA2 (EPH receptor A2)
- EPHA4 (EPH receptor A4)
- EPHB2 (EPH receptor B2)
- FGF2 (fibroblast growth factor 2)
- FGFR1 (fibroblast growth factor receptor 1)
- MTOR (mechanistic target of rapamycin kinase)
- RAC1 (Rac family small GTPase 1)
- RRAS (RAS related)

Set: PMC11011407__F2
Clinical Relevance of the EPH/Ephrin Signaling Pathway in Pediatric Solid and Hematologic Malignancies (Pathway Figure Optical Character Recognition, )
Study: PMC11011407
Link: https://pfocr.wikipathways.org/figures/PMC11011407__F2.html
